Organism: Homo sapiens
Source: ChEA3 tissue library, brain
Content: genes co-expressed with the factor in samples of this tissue

Co-expressed genes (300):
NR6A1 SLC7A8 SHISA2 SALL4 ZFHX4 TRA2A SAR1A GPC3 SKIDA1 TMEM41B ZIC2 KCNJ13 CCNG1 EFNA5 NOS2 PARD6B MEST CXADR SERINC5 MFAP2 FEZF1 PPP1CB DCUN1D4 TOM1L1 EIF4E
TPBG LMX1A PAFAH1B2 EIF4EP2 PRTG OTX1 BAG4 CHP1 CSNK1A1 SINHCAF STRN3 TSPAN6 CAPZA1 COL4A6 ARF6 RO60 SNRPFP1 ARID2 PAN3 EIF3E TMEM209 PTBP2 PGM5 ZNF521 GSTP1
AASS NRIP3 GREB1L SRP9 IGDCC4 FILIP1 PAMR1 LMAN1 EIF2S3 SEMA3A FIGN ANP32E SET TMEM33 THRAP3 UBE3D PCMTD1 RPS16P9 MORF4L1 ACTN3 RPL7 SBNO1 CLEC18C PAICS OCLN
EGLN3 MAPK1IP1L PIAS1 GCNT1 G3BP1 MMS22L NUP43 RAX MIER1 TNNT1 RP11-572P18.1 TRPM3 BCO1 RP6-24A23.6 SRSF6 IAH1 NR2C1 CRYZ THUMPD1 TLE4 SFTA3 INTS6 RP11-217O12.1 NKX2-1 TIAL1
MTF2 PDCD4 BCAT1 TGFBR1 LCLAT1 TMED4 DMKN RBBP4P1 ZNF587 MRPL42 EFHC1 ZNF286A SULF1 LRATD2 LSM12 FZD3 IRS4 RPS3A NSUN7 TMEM170A TRAPPC2 JKAMP ZIC5 ADAM10 SLX4IP
PSMA4 DCP2 ADNP REST ACTG1P11 ACTG1P2 ADAMTS20 RP11-85G20.2 DEPDC1 COLEC12 PCNP YWHAZ COL4A5 CLEC19A HSP90AB1 TMEM88 PRDX3 RP11-371A22.1 SALL2 AEBP2 PRND ANKRD10 TLK1 LTA4H CALM2
C18orf54 RP11-120I21.3 RPL15 ENO3 EML4 DUSP6 BMP2 CDH6 XKR5 CNN2 DNAJC16 WNT2B PPP6R3 MAF PMEL SLC16A1 REEP3 CDC20B NARS2 TOR1AIP2 MARCHF6 ZNF121 TIA1 ROR1 SDR42E1
CBX5 TAF9B CNN2P4 MOB1A LAPTM4A HS3ST3B1 TGIF1 ENO1 RSPO1 HSPE1P3 SEC22B SLC71A1 TBL1XR1 RAP2C SFRP1 RPN2 TRIM59 ENAH TULP1 HACD3 ZNF518A P4HA1 CCNC GLIS3 OSTC
CEMIP2 MDM4 G2E3 CKS2 GUSBP3 COL2A1 PSAT1P1 STT3A ZNF518B SESN3 CNOT9 EPHA7 FANCD2 AJUBA MTCO1P14 FLRT3 RARS2 WTAP SMIM30 ORC3 DFFA EMC2 BZW1 SLC4A5 WSB1
BET1 HEPH LRP2 CRIP3 FAM117B RP11-111F16.2 BRD3 NUP107 BARD1 RP11-124L9.1 HNRNPH1 PTPN13 CNTNAP2 HIBCH CCNB2 FOLR1 CTC-359D24.3 RPSA2 ATP5MC2 TASOR VWDE PLK1 MTPAP RP11-139K1.2 MAMDC2
WLS ZNF280B TENT5A XPO1 ITGB3BP AC009133.22 BMP4 PSMA2 AC005307.3 CLDN12 CDC42 DEPDC4 DLGAP5 LYPLA1 ARL6IP1 C1orf56 CASP2 WEE1 HSD17B2 TEAD3 ZNF99 SPRY1 FNDC3B RSPO3 DCLRE1C
SARNP FBN2 TSTD1 SIKE1 SLC7A6 ZFP42 PRDX6 EEF1GP1 HSPD1 KLHDC8B SDK2 DERA CLIC6 LIN28A RPL3P2 CTNNB1 KIF20B LRRC77P XRRA1 TMEM263 SDC2 PARPBP UGT3A2 CTB-162E12.1 CFAP77

Transcription factor: OTX2 (orthodenticle homeobox 2)
